Phenotype: abnormal mitochondrial translation initiation complex assembly
Species: Schizosaccharomyces pombe
Database: PomBase single-locus phenotype annotations
Description: A cellular process phenotype observed in the vegetative growth phase of the life cycle in which mitochondrial ribosome complex assembly is abnormal.
Identifier: FYPO:0008316
Parent terms: is a abnormal protein-containing complex assembly

Genes whose perturbation gives this phenotype (2):
- mpa1 (protein Mpa1): mpa1delta (deletion, Other) PMID:34119521
- ppr10 (protein Ppr10): ppr10deltaPPR (partial_amino_acid_deletion, Knockdown, Other) PMID:34119521; ppr10delta (deletion, Other) PMID:34119521
